Gene set: osteoclast
Organism: Homo sapiens
Source: Harmonizome dataset GeneRIF Biological Term Annotations
Set type: biological term
Association: gene-biological term associations from literature-supported statements describing functions of genes
Measurement: association by literature curation
A large multinucleate cell found in growing bone that resorbs bony tissue, as in the formation of canals and cavities. (BRENDA Tissue and Enzyme Source Ontology, BTO_0000968)

Genes (134):
- ACP5 (acid phosphatase 5, tartrate resistant)
- ACVR1 (activin A receptor type 1)
- ADRM1 (ADRM1 26S proteasome ubiquitin receptor)
- AKT1 (AKT serine/threonine kinase 1)
- ANGPTL4 (angiopoietin like 4)
- ANXA8 (annexin A8)
- ATP6V0D2 (ATPase H+ transporting V0 subunit d2)
- BCAR1 (BCAR1 scaffold protein, Cas family member)
- BCL2L11 (BCL2 like 11)
- CALCA (calcitonin related polypeptide alpha)
- CALCR (calcitonin receptor)
- CAMK4 (calcium/calmodulin dependent protein kinase IV)
- CBL (Cbl proto-oncogene)
- CCL2 (C-C motif chemokine ligand 2)
- CD4 (CD4 molecule)
- CD44 (CD44 molecule (IN blood group))
- CLEC2D (C-type lectin domain family 2 member D)
- CNR2 (cannabinoid receptor 2)
- CSF1 (colony stimulating factor 1)
- CSTB (cystatin B)
- CX3CL1 (C-X3-C motif chemokine ligand 1)
- CX3CR1 (C-X3-C motif chemokine receptor 1)
- CXCL12 (C-X-C motif chemokine ligand 12)
- CXCL8 (C-X-C motif chemokine ligand 8)
- CYP4F3 (cytochrome P450 family 4 subfamily F member 3)
- DCSTAMP (dendrocyte expressed seven transmembrane protein)
- DNM1 (dynamin 1)
- DYNLL1 (dynein light chain LC8-type 1)
- EEIG1 (estrogen-induced osteoclastogenesis regulator 1)
- EPAS1 (endothelial PAS domain protein 1)
- ESR1 (estrogen receptor 1)
- FASLG (Fas ligand)
- FBN1 (fibrillin 1)
- FCGR3A (Fc gamma receptor IIIa)
- FN1 (fibronectin 1)
- FOS (Fos proto-oncogene, AP-1 transcription factor subunit)
- GDF15 (growth differentiation factor 15)
- GPR55 (G protein-coupled receptor 55)
- HDAC3 (histone deacetylase 3)
- HES1 (hes family bHLH transcription factor 1)
- HIF1A (hypoxia inducible factor 1 subunit alpha)
- ICAM1 (intercellular adhesion molecule 1)
- ID1 (inhibitor of DNA binding 1)
- IGF1 (insulin like growth factor 1)
- IL11 (interleukin 11)
- IL17A (interleukin 17A)
- IL1B (interleukin 1 beta)
- IL23A (interleukin 23 subunit alpha)
- IL2RA (interleukin 2 receptor subunit alpha)
- IL32 (interleukin 32)
- IL4 (interleukin 4)
- IL6 (interleukin 6)
- IL7 (interleukin 7)
- ITGB1 (integrin subunit beta 1)
- ITGB3 (integrin subunit beta 3)
- ITLN1 (intelectin 1)
- JUN (Jun proto-oncogene, AP-1 transcription factor subunit)
- KDR (kinase insert domain receptor)
- LEP (leptin)
- LILRB1 (leukocyte immunoglobulin like receptor B1)
- LILRB3 (leukocyte immunoglobulin like receptor B3)
- LILRB4 (leukocyte immunoglobulin like receptor B4)
- LPXN (leupaxin)
- MAPK1 (mitogen-activated protein kinase 1)
- MAPK14 (mitogen-activated protein kinase 14)
- MAPKAP1 (MAPK associated protein 1)
- MDK (midkine)
- MFGE8 (milk fat globule EGF and factor V/VIII domain containing)
- MIR126 (microRNA 126)
- MIR148A (microRNA 148a)
- MIR29B1 (microRNA 29b-1)
- MIR30A (microRNA 30a)
- MITF (melanocyte inducing transcription factor)
- MMP1 (matrix metallopeptidase 1)
- MMP13 (matrix metallopeptidase 13)
- MMP3 (matrix metallopeptidase 3)
- NFATC1 (nuclear factor of activated T cells 1)
- NFKB1 (nuclear factor kappa B subunit 1)
- NOG (noggin)
- NOTCH1 (notch receptor 1)
- NOX4 (NADPH oxidase 4)
- ORAI1 (ORAI calcium release-activated calcium modulator 1)
- OSCAR (osteoclast associated Ig-like receptor)
- OSTF1 (osteoclast stimulating factor 1)
- OXTR (oxytocin receptor)
- P2RX7 (purinergic receptor P2X 7)
- PLEKHM1 (pleckstrin homology and RUN domain containing M1)
- PPARD (peroxisome proliferator activated receptor delta)
- PPARG (peroxisome proliferator activated receptor gamma)
- PRXL2A (peroxiredoxin like 2A)
- PTGDR2 (prostaglandin D2 receptor 2)
- PTH (parathyroid hormone)
- PTHLH (parathyroid hormone like hormone)
- PTK2 (protein tyrosine kinase 2)
- RAPGEF3 (Rap guanine nucleotide exchange factor 3)
- RAPGEF4 (Rap guanine nucleotide exchange factor 4)
- RGS10 (regulator of G protein signaling 10)
- RHOU (ras homolog family member U)
- RUNX1 (RUNX family transcription factor 1)
- RUNX2 (RUNX family transcription factor 2)
- SH3BP2 (SH3 domain binding protein 2)
- SH3PXD2A (SH3 and PX domains 2A)
- SHH (sonic hedgehog signaling molecule)
- SLC9B2 (solute carrier family 9 member B2)
- SMAD3 (SMAD family member 3)
- SNX10 (sorting nexin 10)
- SOST (sclerostin)
- SPARC (secreted protein acidic and cysteine rich)
- SPI1 (Spi-1 proto-oncogene)
- SPON1 (spondin 1)
- SPP1 (secreted phosphoprotein 1)
- SQSTM1 (sequestosome 1)
- SRC (SRC proto-oncogene, non-receptor tyrosine kinase)
- STAT3 (signal transducer and activator of transcription 3)
- STAT5B (signal transducer and activator of transcription 5B)
- STAT6 (signal transducer and activator of transcription 6)
- TCIRG1 (T cell immune regulator 1, ATPase H+ transporting V0 subunit a3)
- TGFB1 (transforming growth factor beta 1)
- THNSL2 (threonine synthase like 2)
- TNF (tumor necrosis factor)
- TNFRSF11A (TNF receptor superfamily member 11a)
- TNFRSF11B (TNF receptor superfamily member 11b)
- TNFRSF1B (TNF receptor superfamily member 1B)
- TNFSF10 (TNF superfamily member 10)
- TNFSF11 (TNF superfamily member 11)
- TRAF6 (TNF receptor associated factor 6)
- TRIP6 (thyroid hormone receptor interactor 6)
- TXNIP (thioredoxin interacting protein)
- TYRO3 (TYRO3 protein tyrosine kinase)
- VCAM1 (vascular cell adhesion molecule 1)
- XBP1 (X-box binding protein 1)
- ZBTB7A (zinc finger and BTB domain containing 7A)
- ZFAND5 (zinc finger AN1-type containing 5)
- ZNF675 (zinc finger protein 675)
